GO0072108 positive regulation of mesenchymal to epithelial transition involved in metanephros morphogenesis
Homo sapiens, miEAA, miRWalk GO mature

microRNAs (13):
hsa-miR-125a-5p, hsa-miR-125b-5p, hsa-miR-128-3p, hsa-miR-148b-3p, hsa-miR-199a-5p, hsa-miR-223-3p, hsa-miR-26a-5p, hsa-miR-26b-5p, hsa-miR-330-5p, hsa-miR-335-5p, hsa-miR-346, hsa-miR-423-5p, hsa-miR-7-5p
